GO term: cortical endoplasmic reticulum membrane
Species: Aspergillus nidulans FGSC A4
Database: Gene Ontology annotations
Description: The lipid bilayer surrounding the cortical endoplasmic reticulum.
Identifier: GO:0160219
Parent terms: is a endoplasmic reticulum tubular network membrane; part of cortical endoplasmic reticulum
Aspect: cellular component
Evidence codes: IEA electronic annotation

Genes annotated directly (2):
- ANIA_04406 (putative integral ER membrane protein Scs2): located in, IEA
- ANIA_07571 (Mechanosensitive ion channel family): is active in, IEA
